# stx3

Organism: Homo sapiens
Source: Harmonizome dataset GeneRIF Biological Term Annotations
Set type: biological term
Association: gene-biological term associations from literature-supported statements describing functions of genes
Measurement: association by literature curation

syntaxin 3. The gene is a member of the syntaxin family. The encoded protein is targeted to the apical membrane of epithelial cells where it forms clusters and is important in establishing and maintaining polarity necessary for protein trafficking involving vesicle fusion and exocytosis. Alternative splicing results in multiple transcript variants. [provided by RefSeq, May 2010] (NCBI Entrez Gene Database, 6809)

Genes (3):
SNAP23, STX3, STXBP2
